Organism: Homo sapiens
Source: PanelApp Australia gene panels (green: diagnostic grade; amber: borderline; red: low evidence)

Genes on the panel (166):
- UQCRFS1: red, (biallelic; Mitochondrial Complex III deficiency; lactic acidosis) PMID:31883641
- DSC2: green, (both monoallelic and biallelic (but biallelic mutations cause a more severe disease form); Arrhythmogenic right ventricular dysplasia 11, MIM# 610476; Arrhythmogenic right ventricular dysplasia 11 with mild palmoplantar keratoderma and woolly hair, MI) PMID:17963498 PMID:21062920 | red, (both monoallelic and biallelic; Arrhythmogenic right ventricular dysplasia 11 with or without mild palmoplantar keratoderma and woolly hair MIM#610476) PMID:21859740
- TMEM168: red, (monoallelic; Brugada syndrome MONDO:0015263)
- MYL3: green, (monoallelic; Cardiomyopathy, hypertrophic, 8, MIM#	608751) PMID:30681346 | red, (monoallelic; Dilated cardiomyopathy, MONDO:0005021)
- MT-TI: green, (mitochondrial; Hypertrophic cardiomyopathy) PMID:12767666 PMID:30025578
- JPH2: green, (monoallelic; Cardiomyopathy, hypertrophic, MIM#613873) PMID:30681346 PMID:17509612; (both monoallelic and biallelic (but biallelic mutations cause a more severe disease form); Cardiomyopathy, dilated, 2E, MIM# 619492) PMID:29540472 PMID:31227780
- SLC6A6: amber, (biallelic; Hypotaurinaemic retinal degeneration and cardiomyopathy (HTRDC), MIM#145350; Early retinal degeneration) PMID:31345061 PMID:31903486
- CHRM2: red, (monoallelic; Familial Dilated Cardiomyopathy MONDO#0016333, CHRM2-related) PMID:23743182 PMID:18451336
- SCN3B: red, (monoallelic; Brugada syndrome 7 MIM#613120)
- KLF10: red, (monoallelic; Hypertrophic cardiomyopathy MONDO:0005045, KLF10-related)
- SHOX2: red, (monoallelic; Sinus Node Dysfunction; Atrial Fibrillation) PMID:30443179
- TNNT2: green, (monoallelic; Cardiomyopathy, hypertrophic, 2, MIM#	115195) PMID:30681346; (monoallelic; Cardiomyopathy, dilated, 1D, MIM# 601494) PMID:33947203 PMID:11106718
- POPDC2: green, (biallelic; Cardiac conduction disease with or without cardiomyopathy 2, MIM# 621367); (biallelic; Cardiac conduction disease with or without cardiomyopathy 2, MIM# 621367) PMID:39006410 PMID:32535041
- ALPK3: green, (both monoallelic and biallelic (but biallelic mutations cause a more severe disease form); Cardiomyopathy, familial hypertrophic 27, MIM#	618052) PMID:26846950 PMID:27106955; (biallelic; Cardiomyopathy, familial hypertrophic 27, MIM# 618052) PMID:26846950 PMID:27106955
- FKTN: amber, (biallelic; Cardiomyopathy, dilated, 1X MIM#611615) PMID:17036286 PMID:19015585
- SNTA1: red, (monoallelic; Long QT syndrome 12, MIM#	612955) PMID:31983240
- KCND3: red, (unknown; Brugada syndrome) PMID:29959160
- NPPA (natriuretic peptide A): amber, (both monoallelic and biallelic; Atrial fibrillation, familial, 6, (MIM#612201)) PMID:18614783 PMID:20064500
- FBN1 (fibrillin 1): amber, (monoallelic; MONDO:0007947 Marfan Syndrome) PMID:24531548
- RANGRF: red, (monoallelic; Brugada syndrome, MONDO:0015263)
- TGFB3: red, (monoallelic; Arrhythmogenic right ventricular dysplasia 1, MIM# 107970) PMID:15639475
- CRYAB: red, (monoallelic; Cardiomyopathy, dilated, 1II, MIM#615184) PMID:16793013 PMID:16483541
- MYBPC3: green, (both monoallelic and biallelic (but biallelic mutations cause a more severe disease form); Cardiomyopathy, dilated, 1MM, 615396; Cardiomyopathy, hypertrophic, 4, 115197) PMID:20378854 PMID:30681346 | red, (monoallelic; Cardiomyopathy, dilated, 1MM, MIM#615396)
- TULP3: amber, (biallelic; Hepatorenocardiac degenerative fibrosis, MIM# 619902)
- TMEM43: green, (monoallelic; Arrhythmogenic right ventricular dysplasia 5, MIM# 604400) PMID:18313022 PMID:21214875 | amber, (monoallelic; Arrhythmogenic right ventricular dysplasia 5 (MIM# 	604400)) PMID:18313022 PMID:21214875
- FLNC: green, (monoallelic; Dilated cardiomyopathy) PMID:30067491 PMID:28008423; (monoallelic; Arrhythmogenic right ventricular cardiomyopathy) PMID:31924696 PMID:31627847; (monoallelic; Cardiomyopathy, familial hypertrophic, 26) PMID:31924696 PMID:28356264
- POPDC1: red, (biallelic; Muscular dystrophy, limb-girdle, autosomal recessive 25 616812) PMID:26642364 PMID:31119192
- DMD: green, (x-linked; Cardiomyopathy, dilated, 3B (MIM#302045)) PMID:26066469
- RAF1: green, (monoallelic; Cardiomyopathy, dilated, 1NN MIM#615916; Noonan syndrome 5 MIM#611553) PMID:24777450 PMID:39132495
- SLC25A4: green, (both monoallelic and biallelic; Mitochondrial DNA depletion syndrome 12A (cardiomyopathic type) AD MIM#617184; Mitochondrial DNA depletion syndrome 12B (cardiomyopathic type) AR MIM#615418) PMID:16155110
- FHL1: green, (x-linked; Emery-Dreifuss muscular dystrophy 6, X-linked, MIM#	300696)
- NEXN: green, (monoallelic; Cardiomyopathy, dilated, 1CC, MIM# 613122) PMID:19881492 PMID:28416588 | red, (monoallelic; Cardiomyopathy, hypertrophic, 20, MIM# 613876) PMID:20970104 PMID:30681346
- NEBL: amber, (monoallelic; Hypertrophic cardiomyopathy; dilated cardiomyopathy) PMID:27186169
- GLA: green, (x-linked; Fabry disease (MIM# 301500)) PMID:30681346; (x-linked; Fabry disease	MONDO:0010526) PMID:34067605 PMID:34266644
- TRIM63: green, (biallelic; Cardiomyopathy, familial hypertrophic, 31, MIM# 621270) PMID:30681346 PMID:32451364
- DSP (desmoplakin): green, (both monoallelic and biallelic; Arrhythmogenic right ventricular dysplasia 8, MIM# 607450; Carvajal syndrome) PMID:15941723 PMID:25765472; (both monoallelic and biallelic; Dilated cardiomyopathy with woolly hair, keratoderma, and tooth agenesis, MIM# 615821; Cardiomyopathy, dilated, with woolly hair and keratoderma, MIM# 605676) PMID:31983221 PMID:24108106 | red, (monoallelic; Hypertrophic cardiomyopathy, MONDO:0005045)
- TECRL: green, (biallelic; Ventricular tachycardia, catecholaminergic polymorphic, 3, MIM#	614021) PMID:17666061 PMID:27861123
- CDH2: amber, (monoallelic; Arrhythmogenic right ventricular dysplasia, familial, 14, OMIM#618920) | red, (monoallelic; Arrhythmogenic right ventricular dysplasia, familial, 14 MIM#618920) PMID:28280076 PMID:15662031
- SLC4A3 (solute carrier family 4 member 3): green, (monoallelic; Short QT syndrome 7, MIM#620231) PMID:29167417 PMID:34557911
- BAG5: green, (biallelic; Cardiomyopathy, dilated, 2F, MIM#	619747) PMID:35044787
- RPS6KB1: amber, (monoallelic; Hypertrophic cardiomyopathy, MONDO:0005045, RPS6KB1-related) PMID:34916228
- C10orf71: green, (monoallelic; Cardiomyopathy, dilated, 1QQ, MIM# 621251) PMID:38950288
- TTN: green, (monoallelic; Cardiomyopathy, dilated, 1G, MIM#604145) PMID:22335739 PMID:25589632 | amber, (monoallelic; Hypertrophic cardiomyopathy MONDO:0005045) PMID:27625337 PMID:31628103 | red, (monoallelic; Arrhythmogenic right ventricular cardiomyopathy, MONDO:0016587)
- MYPN: red, (monoallelic; Hypertrophic cardiomyopathy, MONDO:0005045) PMID:30681346 PMID:20801532
- KBTBD13: amber, (monoallelic; Intrinsic cardiomyopathy MONDO:0000591) PMID:36335629
- TRDN: green, (biallelic; Triadin knockout syndrome; CPVT) PMID:30649896 PMID:25922419; (biallelic; Long QT syndrome; Ventricular tachycardia, catecholaminergic polymorphic, 5, with or without muscle weakness, MIM#	615441) PMID:31983240 PMID:25922419
- TTL: red, (monoallelic; Hypertrophic cardiomyopathy, MONDO:0005045, TTL-related) PMID:40779454
- PLN: green, (monoallelic; Cardiomyopathy, dilated, 1P, MIM# 609909) PMID:33947203; (monoallelic; Cardiomyopathy, hypertrophic, 18	(MIM #613874)) PMID:30681346 | amber, (monoallelic; Arrhythmogenic right ventricular cardiomyopathy) PMID:22820313 PMID:33831308
- SCN4B: red, (monoallelic; Long QT syndrome 10, MIM#	611819) PMID:31983240
- KLF13: amber, (monoallelic; Dilated cardiomyopathy - MONDO:0005021, KLF13-related) PMID:41201692
- CACNB2: red, (monoallelic; Short QT syndrome 1); (unknown) PMID:29959160
- CAP2: green, (biallelic; Cardiomyopathy, dilated, 2I (MIM#620462)) PMID:33083013
- FKRP: green, (biallelic; Muscular dystrophy-dystroglycanopathy (limb-girdle), type C, 5, 607155)
- CALM3: green, (monoallelic; Long QT syndrome 16, MIM#	618782) PMID:25460178 PMID:31454269 | amber, (monoallelic; Ventricular tachycardia, catecholaminergic polymorphic 6, MIM#	618782) PMID:27516456 PMID:31170290
- ANK2 (ankyrin 2): red, (monoallelic; Catecholaminergic polymorphic ventricular tachycardia, MONDO:0017990); (monoallelic; Long QT syndrome 4, MIM#	600919) PMID:31983240; (monoallelic; Brugada syndrome, MONDO:0015263)
- SLMAP: red, (monoallelic; Brugada syndrome, MONDO:0015263)
- PKP2: green, (monoallelic; Arrhythmogenic right ventricular dysplasia 9, MIM# 609040) PMID:33831308; (biallelic; Arrhythmogenic right ventricular dysplasia 9 (MIM#609040); Dilated cardiomyopathy, MONDO:0005021, PKP2-related) PMID:15489853 PMID:16567567 | red, (monoallelic; Brugada syndrome, MONDO:0015263); (monoallelic; Catecholaminergic polymorphic ventricular tachycardia, MONDO:0017990)
- FXN: green, (biallelic; Friedreich ataxia MIM#229300)
- MYH7B: amber, (monoallelic; Hypertrophic cardiomyopathy, MONDO:0005045, MYH7B-related) PMID:32207065
- KCNE5: red, (x-linked; Brugada syndrome, MONDO:0015263); (x-linked; Atrial fibrillation) PMID:18313602 PMID:16054468
- ACTN2: green, (monoallelic; Cardiomyopathy, dilated, 1AA, with or without LVNC, MIM# 612158; ACTN2-related cardiac and skeletal myopathy, MONDO:0700349) PMID:20474083 PMID:25224718; (monoallelic; Cardiomyopathy, hypertrophic, 23, with or without LVNC, MIM#	612158; ACTN2-related cardiac and skeletal myopathy, MONDO:0700349) PMID:30681346
- DES: green, (monoallelic; heart conduction disease MONDO:0000992) PMID:39252922 PMID:16376610; (monoallelic; Desminopathy) PMID:39132495; (monoallelic; Cardiomyopathy, dilated, 1I, MIM# 604765; MONDO:0011482); (monoallelic; Arrhythmogenic right ventricular cardiomyopathy, MONDO:0016587)
- CALR3: red, (monoallelic; Hypertrophic cardiomyopathy, MONDO:0005045) PMID:29988065
- RRAD: red, (monoallelic; Brugada syndrome, MONDO:0015263, RRAD-related) PMID:34185406 PMID:31114854
- FGF12: red, (monoallelic; Brugada syndrome MONDO:0015263)
- SCN5A: green, (monoallelic; Cardiomyopathy, dilated, 1E, MIM# 601154; Multifocal ectopic Purkinje-related premature contractions (MEPPC) syndrome) PMID:22766342 PMID:41159261; (both monoallelic and biallelic (but biallelic mutations cause a more severe disease form); progressive familial heart block MONDO:0019490; SCN5A-related cardiac rhythm disorder MONDO:1010181) PMID:39134129 PMID:11804990; (monoallelic; SCN5A-related cardiac rhythm disorder MONDO:1010181; Brugada syndrome) PMID:29806494 PMID:18929244; (monoallelic; Long QT syndrome 3 (MIM#603830); Multifocal ectopic Purkinje-related premature contractions (MEPPC) syndrome) PMID:29798782 PMID:22766342 | red, (monoallelic; Short QT syndrome)
- ADIPOR1: amber, (monoallelic; Hypertrophic cardiomyopathy, MONDO:0005045, ADIPOR1-related) PMID:33523960
- KCNJ5 (potassium inwardly rectifying channel subfamily J member 5): red, (monoallelic; Long QT syndrome 13, MIM#	613485) PMID:31983240
- ALG10B: red, (monoallelic; long QT syndrome MONDO:0002442) PMID:37071726
- KCNE2: red, (monoallelic; Long QT syndrome) PMID:31983240 PMID:28794082
- DNAJB4: red, (biallelic; Myopathy, MONDO:0005336, DNAJB4-related)
- FHOD3: green, (monoallelic; Cardiomyopathy, familial hypertrophic, 28, MIM# 619402) PMID:32335906 PMID:31742804
- TTR: green, (monoallelic; Hereditary amyloidosis MONDO:0018634) PMID:35074177 PMID:39196575; (monoallelic; Amyloidosis, hereditary, transthyretin-related MIM#105210) PMID:28475415 PMID:31554435
- KCNA5: amber, (monoallelic; Atrial fibrillation, familial, 7, MIM# 612240) PMID:16772329 PMID:19343045
- MYZAP: green, (biallelic; Cardiomyopathy, dilated, 2K, MIM#	620894) PMID:34899865 PMID:35840178
- DOLK: amber, (biallelic; Congenital disorder of glycosylation, type Im	MIM#610768) PMID:31741824 PMID:28816422
- TRPM4: amber, (monoallelic; progressive familial heart block type IB MONDO:0011474) PMID:41195386 PMID:19726882 | red, (monoallelic; Brugada syndrome, MONDO:0015263)
- SCN2B: red, (monoallelic; Brugada syndrome, MONDO:0015263)
- SCN1B: amber, (monoallelic; Heart conduction disease MONDO:0000992) PMID:19808477 PMID:18464934 | red, (unknown; Brugada syndrome 1, MONDO:0011001) PMID:29959160
- C1QBP: red, (biallelic; Combined oxidative phosphorylation deficiency 33, MIM#617713) PMID:28942965
- ABCC9: amber, (monoallelic; dilated cardiomyopathy 1O MONDO:0012062) PMID:15034580 | red, (monoallelic; Brugada syndrome, MONDO:0015263)
- TAX1BP3 (Tax1 binding protein 3): amber, (biallelic; Familial cardiomyopathy, MONDO:0005217, TAX1BP3-related; arrhythmogenic cardiomyopathy) PMID:25645515
- NNT: red, (monoallelic; left ventricular noncompaction MONDO:0018901) PMID:26025024
- NUP155: red, (biallelic; familial atrial fibrillation MONDO:0018054) PMID:19070573
- GNB2: red, (monoallelic; Sick sinus syndrome 4, MIM# 619464) PMID:28219978
- KLHL24: green, (biallelic; Cardiomyopathy, familial hypertrophic, 29, with polyglucosan bodies, MIM#	620236) PMID:27798626 PMID:27889062
- TAFAZZIN: red, (x-linked; Barth syndrome (MIM# 302060))
- HCN4: green, (monoallelic; Sick sinus syndrome MONDO:0001823) PMID:21220308 PMID:15123648 | red, (monoallelic; Brugada syndrome, MONDO:0015263)
- VCL: green, (monoallelic; Cardiomyopathy, dilated, 1W, MIM# 611407) PMID:31983221 PMID:32516855 | red, (monoallelic; Hypertrophic cardiomyopathy, MONDO:0005045) PMID:17097056 PMID:30681346
- MYLK2: red, (other; Cardiomyopathy, hypertrophic, 1, digenic, 192600) PMID:11733062 PMID:24082139
- ALMS1: green, (biallelic; Cardiomyopathy, MONDO:0004994) PMID:15689433
- CACNA2D1: red, (unknown; Brugada syndrome 1, MONDO:0011001) PMID:29959160; (monoallelic; Short QT syndrome)
- RIT1: green, (monoallelic; Noonan syndrome MONDO:0018997) PMID:39132495
- NKX2-5: green, (monoallelic; Dilated cardiomyopathy) PMID:39018455 PMID:37326999; (monoallelic; NKX2.5-related congenital, conduction and myopathic heart disease MONDO:0800441) PMID:28259982 PMID:15109497
- TPM1: green, (monoallelic; Cardiomyopathy, dilated, 1Y, MIM# 611878) PMID:11273725 PMID:23147248; (monoallelic; Cardiomyopathy, dilated, 1Y, 611878; Cardiomyopathy, hypertrophic, 3, 115196) PMID:31270709 PMID:30681346
- SVIL: amber, (biallelic; Myofibrillar myopathy, MIM#619040) PMID:32779703
- GJA5 (gap junction protein alpha 5): amber, (monoallelic; Atrial fibrillation, familial, 11, OMIM# 614049) PMID:16790700 PMID:20818502; (monoallelic; heart conduction disease MONDO:0000992) PMID:9501069 PMID:10086977
- ILK: red, (monoallelic; Dilated cardiomyopathy) PMID:17646580 PMID:27886618
- PHLPP2: red, (monoallelic; Hypertrophic cardiomyopathy MONDO:0005045, PHLPP2-related) PMID:40634996 PMID:29628444
- MYL2: green, (monoallelic; Cardiomyopathy, hypertrophic, 10, MIM#	608758) PMID:30681346
- SLC22A5: red, (biallelic; Short QT syndrome)
- ETS1: red, (monoallelic; Familial dilated cardiomyopathy, MONDO:0016333, ETS1-related) PMID:40870883
- OBSCN: red, (monoallelic; Hypertrophic cardiomyopathy) PMID:30681346 PMID:26573135
- GJC1: amber, (monoallelic; atrioventricular block MONDO:0000465, GJC1-related) PMID:28705318 PMID:36979038
- PRKAG2: green, (monoallelic; PRKAG2-related cardiomyopathy MONDO:0800484) PMID:26729852 PMID:32646569; (monoallelic; Cardiomyopathy, hypertrophic 6, MIM# 600858) PMID:30681346
- VEZF1: red, (monoallelic; dilated cardiomyopathy MONDO:0005021) PMID:36657711
- MYL4: amber, (both monoallelic and biallelic; atrial fibrillation, familial, 18 MONDO:0015001) PMID:27742809 PMID:27066836
- LAMA4: red, (monoallelic; Cardiomyopathy, dilated, 1JJ (MIM#615235)) PMID:17646580 PMID:26406308
- MYH7: green, (monoallelic; Cardiomyopathy, dilated, 1S, MIM# 613426; MONDO:0013262) PMID:21483645 PMID:30874888; (monoallelic; Cardiomyopathy, hypertrophic, 1, MIM#	192600) PMID:30681346
- TNNC1: green, (monoallelic; Cardiomyopathy, hypertrophic, 13 (MIM# 613243)) PMID:30681346 PMID:11385718; (monoallelic; Cardiomyopathy, dilated, 1Z, MIM# 611879; MONDO:0012745) PMID:33947203 PMID:31983221
- CTF1: red, (monoallelic; dilated cardiomyopathy MONDO:0005021, CTF1-related) PMID:11058912 PMID:24503780
- GPD1L: red, (monoallelic; Brugada syndrome 2, MIM# 611777) PMID:17967977 PMID:19666841
- SOD2: red, (biallelic; Dilated cardiomyopathy MONDO:0005021, lethal neonatal, SOD2-related) PMID:31494578
- TCAP: red, (monoallelic; Cardiomyopathy, hypertrophic, 25, MIM#	607487) PMID:16352453 PMID:15582318; (monoallelic; Muscular dystrophy, limb-girdle, autosomal recessive 7 (MIM#	601954); Cardiomyopathy, hypertrophic, 25 (MIM# 	607487)) PMID:31303467 PMID:15582318
- TMPO (thymopoietin): red, (monoallelic; Dilated cardiomyopathy, MONDO:0005021)
- LEMD2: amber, (biallelic; arrhythmogenic right ventricular cardiomyopathy, MONDO:0016587) PMID:31061923 PMID:26788539
- KCNJ8: red, (unknown; Brugada syndrome 1, MONDO:0011001) PMID:29959160
- LMNA: green, (monoallelic; Cardiomyopathy, dilated, 1A, MIM# 115200) PMID:33947203; (monoallelic; atrioventricular block MONDO:0000465) PMID:18035086 PMID:27884249 | amber, (monoallelic; Cardiomyopathy, dilated, 1A, MIM#	115200; Arrhythmogenic right ventricular cardiomyopathy) PMID:22199124 PMID:25837155
- MYOZ2: red, (monoallelic; Hypertrophic cardiomyopathy, MONDO:0005045) PMID:17347475 PMID:18591919
- PSEN1: red, (monoallelic; Dilated cardiomyopathy, MONDO:0005021)
- PLEKHM2: amber, (biallelic; Dilated cardiomyopathy MONDO:0005021) PMID:35862026 PMID:26464484
- PDLIM3: red, (monoallelic; Dilated cardiomyopathy, MONDO:0005021); (monoallelic; Hypertrophic cardiomyopathy) PMID:30681346 PMID:26455666
- TNNI3: green, (monoallelic; Cardiomyopathy, dilated, 1FF, MIM#613286) PMID:15607392 PMID:22464770; (both monoallelic and biallelic; Cardiomyopathy, hypertrophic, 7, MIM#	613690) PMID:30681346
- RYR2: green, (monoallelic; Ventricular tachycardia, catecholaminergic polymorphic, 1 604772) | red, (monoallelic; Hypertrophic cardiomyopathy) PMID:30681346 PMID:26573135; (monoallelic; Arrhythmogenic right ventricular dysplasia 2, MIM# 600996) PMID:11159936 PMID:25041964
- CASQ2: green, (both monoallelic and biallelic; Ventricular tachycardia, catecholaminergic polymorphic, 2, MIM#	611938) PMID:16908766 PMID:11704930 | red, (monoallelic; Hypertrophic cardiomyopathy, MONDO:0005045)
- KCNH2: green, (monoallelic; long QT syndrome) PMID:31983240; (monoallelic; Short QT syndrome) PMID:34557911 | red, (monoallelic; Brugada syndrome, MONDO:0015263)
- GYG1: amber, (biallelic; Hypertrophic Cardiomyopathy) PMID:27718144 PMID:20357282
- MYLK3: amber, (both monoallelic and biallelic; dilated cardiomyopathy, MONDO:0005021, MYLK3-related) PMID:29235529 PMID:31244672
- LAMP2: green, (x-linked; Danon disease MONDO:0010281) PMID:25228319 PMID:30857840; (x-linked; Danon disease (MIM#300257)) PMID:30681346; (x-linked; Danon disease, MIM#300257) PMID:25228319 PMID:27165304
- LDB3: amber, (monoallelic; Cardiomyopathy, dilated, 1C, with or without LVNC MIM#601493) PMID:26419279 PMID:16427346
- KCNE1 (potassium voltage-gated channel subfamily E regulatory subunit 1): amber, (both monoallelic and biallelic; Jervell and Lange-Nielsen syndrome 2, MIM# 612347; Long QT syndrome 5, MIM# 613695) PMID:31983240
- PTPN11: green, (monoallelic; Noonan syndrome 1 MIM# 163950) PMID:39132495
- EMD: green, (x-linked; heart conduction disease MONDO:0000992) PMID:32755394 PMID:31802929; (x-linked; Emery-Dreifuss muscular dystrophy 1, X-linked MIM#310300) PMID:18266676 PMID:24997722
- CLCA2: amber, (monoallelic; heart conduction disease MONDO:0000992) PMID:31326550
- BMP10: red, (monoallelic; Dilated cardiomyopathy MONDO:0005021) PMID:36673052
- CSRP3: green, (monoallelic; Cardiomyopathy, hypertrophic, 12, MIM#	612124) PMID:18505755 PMID:30681346 | red, (monoallelic; Cardiomyopathy, dilated, 1M MIM#607482) PMID:12507422 PMID:14567970
- RBM20: green, (monoallelic; Cardiomyopathy, dilated, 1DD 613172 AD) PMID:30871351 PMID:33947203
- AKAP9: red, (unknown; long QT syndrome) PMID:31983240
- TBX20: green, (monoallelic; Dilated cardiomyopathy, MONDO:0005021, TBX20-related) PMID:26118961 PMID:17668378
- MAP3K7: green, (monoallelic; Dilated cardiomyopathy; Cardiospondylocarpofacial syndrome (CSCF) MIM# 157800) PMID:35730652 PMID:40814318
- KCNQ1: green, (monoallelic; Short QT syndrome 1; bradycardia) PMID:34557911; (both monoallelic and biallelic (but biallelic mutations cause a more severe disease form); Atrial fibrillation, familial, 3 607554; Jervell and Lange-Nielsen syndrome 220400) PMID:20301308 | red, (monoallelic; Hypertrophic cardiomyopathy, MONDO:0005045)
- CTNNA3: amber, (monoallelic; Arrhythmogenic right ventricular cardiomyopathy; Arrhythmogenic right ventricular dysplasia, familial, 13	MIM#615616) PMID:23136403 PMID:21254927
- PRDM16 (PR/SET domain 16): green, (monoallelic; Cardiomyopathy, dilated, 1LL MIM#615373; Left ventricular noncompaction 8 MIM#615373) PMID:24387995
- MYH6: red, (monoallelic; Hypertrophic cardiomyopathy, MONDO:0005045) PMID:30681346
- PPCS: red, (biallelic; Cardiomyopathy, dilated, 2C, MIM#	618189) PMID:29754768
- CALM1: green, (monoallelic; Long QT syndrome 14, MIM#	616247); (monoallelic; Long QT syndrome 14	616247; Ventricular tachycardia, catecholaminergic polymorphic, 4	614916) PMID:31170290
- CORIN: red, (biallelic; ?Cardiomyopathy, familial hypertrophic, 30, atrial (MIM:620734)) PMID:37913506 PMID:15637153
- DSG2: green, (both monoallelic and biallelic; Arrhythmogenic right ventricular dysplasia 10, MIM# 610193) PMID:33831308 PMID:39253717 | amber, (both monoallelic and biallelic; Arrhythmogenic right ventricular dysplasia, 10, 610193; Cardiomyopathy, dilated, 1BB, 612877) PMID:23071725 PMID:33949662
- CALM2: green, (monoallelic; Long QT syndrome 15, MIM#	616249); (monoallelic; Long QT syndrome 15	616249; sudden unexplained death) PMID:31170290
- CAV3: amber, (monoallelic; Long QT syndrome 9, MIM# 611818) PMID:31983240 PMID:17060380 | red, (monoallelic; Cardiomyopathy, familial hypertrophic, MIM#	192600) PMID:14672715 PMID:27483260
- HSPB6: red, (monoallelic; Dilated cardiomyopathy, MONDO:0005021, HSPB6-related) PMID:29157081
- MYOM1: amber, (monoallelic; Dilated cardiomyopathy, MONDO:0005021, MYOM1-related) PMID:27600940 PMID:26656175 | red, (monoallelic; Hypertrophic cardiomyopathy, MONDO:0005045) PMID:27600940 PMID:26656175
- MRC2: red, (monoallelic; Wolff-Parkinson-White syndrome - MONDO:0008685, MRC2-related)
- KCNJ2: green, (monoallelic; long QT syndrome; Andersen-Tawil syndrome) PMID:31983240; (monoallelic; Short QT syndrome) PMID:34557911 | red, (monoallelic; catecholaminergic polymorphic ventricular tachycardia MONDO:0017990)
- ANKRD1: red, (monoallelic; Hypertrophic cardiomyopathy, MONDO:0005045) PMID:30681346; (monoallelic; Dilated cardiomyopathy) PMID:19608030 PMID:19525294
- BAG3: green, (monoallelic; Cardiomyopathy, dilated, 1HH, MIM# 613881; MONDO:0013479) PMID:21353195 PMID:25008357
- CACNA1C: green, (monoallelic; Hypertrophic cardiomyopathy, MONDO:0005045, CACNA1C-related) PMID:26253506 PMID:28490369; (monoallelic; Long QT syndrome 8, MIM#	618447; Timothy syndrome, MIM#	601005) PMID:31983240 | red, (monoallelic; Short QT syndrome); (unknown) PMID:29959160
- GAA (alpha glucosidase): red, (biallelic; Glycogen storage disease II, MIM#232300) PMID:27142047
- SCN10A: red, (unknown; Brugada syndrome) PMID:29959160
- KCNE3: red, (unknown; Brugada syndrome, MONDO:0015263) PMID:29959160
- ACTC1: green, (monoallelic; Cardiomyopathy, dilated, 1R, MIM# 613424) PMID:31430208 PMID:30384889; (monoallelic; Cardiomyopathy, hypertrophic, 11	612098)
- GATA6: amber, (monoallelic; Dilated cardiomyopathy) PMID:25119427 PMID:31301121
- FBXO32: amber, (biallelic; Dilated cardiomyopathy, MONDO:0005021, FBXO32-related) PMID:36344977 PMID:34272480
- TNNI3K: green, (monoallelic; Cardiac conduction disease with or without dilated cardiomyopathy, MIM#	616117) PMID:30010057 PMID:29355681; (monoallelic; atrial conduction disease MONDO:0014500) PMID:25791106 PMID:24925317
- TBX5: green, (monoallelic; Holt-Oram syndrome MONDO:0007732) PMID:20301290; (monoallelic; Holt-Oram syndrome, MIM#	142900; Dilated cardiomyopathy) PMID:32449309 PMID:32236096
- JUP: green, (biallelic; Arrhythmogenic right ventricular dysplasia 12 MIM# 611528; Naxos disease MIM# 601214) PMID:16722579 PMID:17924338 | amber, (biallelic; Arrhythmogenic right ventricular dysplasia 12 (MIM#611528); Naxos disease, MIM#	601214)

Panel: Adult Cardiac SuperPanel
Parent terms: is a Cardiovascular disorders
